normal mitotic sister chromatid segregation
Schizosaccharomyces pombe, PomBase single-locus phenotype annotations

A cellular process phenotype in which mitotic sister chromatid segregation is normal (i.e. indistinguishable from wild type). Mitotic sister chromatid segregation is the entire process in which replicated homologous chromosomes are organized and then physically separated and apportioned to two sets during the mitotic cell cycle.

Identifier: FYPO:0001513
Synonyms: normal mitotic chromosome segregation; normal mitotic sister chromatid disjunction; normal mitotic sister chromatid segregation during vegetative growth
Parent terms: is a normal cellular process during vegetative growth

Genes whose perturbation gives this phenotype (34):
- alp6 (gamma tubulin complex GCP3 subunit Alp6): alp6-N(1-581) (partial_amino_acid_deletion, Overexpression, microscopy) PMID:16611237
- ark1 (aurora kinase): ark1-K147R (amino_acid_mutation, Not assayed or wild type, cell growth assay) PMID:11950927
- asp1 (inositol hexakisphosphate kinase/inositol pyrophosphate synthase): asp1-H397A (amino_acid_mutation, Not assayed or wild type, microscopy) PMID:27697865
- cds1 (replication checkpoint kinase cds1): cds1+ (wild_type, Overexpression, microscopy) PMID:32341083; cds1-FHA (amino_acid_mutation, Not assayed or wild type, microscopy) PMID:32341083; cds1delta (deletion, microscopy) PMID:32341083
- chp1 (heterochromatin (HP1) family chromodomain protein Chp1): chp1delta (deletion, microscopy) PMID:11069763
- chp2 (heterochromatin (HP1) family chromodomain protein Chp2): chp2delta (deletion, microscopy) PMID:31000521
- cid12 (poly(A) polymerase Cid12): csp10-439 (unknown, Not assayed or wild type, microscopy) PMID:11069763
- cnp1 (centromere-specific histone H3 CENP-A): cnp1-GFP (fusion_or_chimera, Not assayed or wild type, microscopy) PMID:34849791
- cnp3 (centromere protein): cnp3-GFP (fusion_or_chimera, Not assayed or wild type, microscopy) PMID:34849791; cnp3-Y607C (amino_acid_mutation, Not assayed or wild type, Plasmid maintenance assay) PMID:19758558; cnp3-A552T (amino_acid_mutation, Not assayed or wild type, Plasmid maintenance assay) PMID:19758558
- dad1 (DASH complex subunit Dad1): dad1-GFP (fusion_or_chimera, Not assayed or wild type, microscopy) PMID:34849791
- hhp2 (serine/threonine protein kinase (CK1 family) Hhp2): hhp2delta (deletion, microscopy) PMID:20383139
- hos2 (class 1 histone deacetylase Hos2): hos2delta (deletion, microscopy) PMID:9628926
- int6 (translation initiation factor): int6delta (deletion, microscopy) PMID:12553909
- kap123 (karyopherin/importin beta family nuclear import signal receptor Kap123): kap123delta (deletion, transcript expression level) PMID:22268381
- klp2 (kinesin-14 family minus-end directed microtubule motor Klp2): klp2delta (deletion, microscopy) PMID:32723864
- klp9 (kinesin-6 family microtubule motor protein Klp9): klp9delta (deletion, microscopy) PMID:28178520
- lem2 (LEM domain nuclear inner membrane protein Heh1/Lem2): lem2delta (deletion, microscopy) PMID:22540024
- man1 (LEM domain-containing protein Man1): man1delta (deletion, microscopy) PMID:22540024
- mca1 (transcription factor): mca1delta (deletion, Plasmid maintenance assay) PMID:41984257
- mcm4 (MCM DNA helicase complex subunit Mcm4): cdc21-M68 (unknown, Not assayed or wild type, microscopy) PMID:32341083
- mis12 (MIS12/MIND complex Mis12): mis12-GFP (fusion_or_chimera, Not assayed or wild type, microscopy) PMID:34849791
- mis6 (centromere connector protein mis6): mis6-GFP (fusion_or_chimera, Not assayed or wild type, microscopy) PMID:34849791
- mus81 (Holliday junction resolvase subunit Mus81): mus81-T275A (amino_acid_mutation, Not assayed or wild type, microscopy) PMID:32341083
- nda3 (beta-1 tubulin): nda3-KM311 (amino_acid_mutation, Not assayed or wild type, cell growth assay) PMID:11861765; nda3-KM311 (amino_acid_mutation, Not assayed or wild type, microscopy) PMID:21540296
- ndc80 (protein Ndc80): ndc80-GFP (fusion_or_chimera, Not assayed or wild type, microscopy) PMID:34849791
- prl46 (Schizosaccharomyces specific protein): prl46delta (deletion, microscopy) PMID:32594847
- psm1 (cohesin subunit Psm1): psm1-K536A,K1200A (amino_acid_mutation, Not assayed or wild type, microscopy) PMID:29898918
- rad21 (mitotic cohesin complex non-SMC subunit Rad21): rad21-GFP (fusion_or_chimera, Not assayed or wild type, microscopy) PMID:34849791
- sir2 (histone deacetylase, Sirtuin family, NAD-dependent Sir2): sir2delta (deletion, Other) PMID:23771057
- SPOM_SPNCRNA.1321 (ncRNA): SPNCRNA.1321delta (deletion, microscopy) PMID:29735745
- swi6 (heterochromatin (HP1) family chromodomain protein Swi6): swi6-sm1 (unknown, Not assayed or wild type, microscopy) PMID:31000521; swi6-sm1 (unknown, Not assayed or wild type, cell growth assay) PMID:18716626
- tas3 (RITS complex subunit 3): tas3-W265A,G266A (amino_acid_mutation, Not assayed or wild type, Co-immunoprecipitation experiment) PMID:17531816
- top3 (DNA topoisomerase III): top3-134 (unknown, Not assayed or wild type, Flow cytometry data) PMID:15340008
- wee1 (protein kinase Wee1): wee1-50 (amino_acid_mutation, Not assayed or wild type, microscopy) PMID:18077559
